Organism: Candida albicans SC5314
Source: Candida Genome Database phenotype annotations

Genes whose perturbation gives this phenotype (1):
- GLN4 (glutamine--tRNA ligase): overexpression, heterozygous diploid, large-scale survey, non-repressive conditions, i.e. heterozygous and overexpress, antifungal to wild type (MIC 3.125 uM) PMID:34764269; gain of function, heterozygous diploid, classical genetics, antifungal to wild type (MIC 3.125 uM) PMID:34764269

Phenotype: resistance to chemicals: increased (N-pyrimidinyl-beta-thiophenylacrylamide)
Parent terms: is a resistance to chemicals: increased
